# GABA-A receptor complex

Organism: Xenopus laevis
Source: Gene Ontology annotations
Aspect: cellular component
Evidence codes: IEA electronic annotation

A protein complex which is capable of GABA-A receptor activity. In human, it is usually composed of either two alpha, two beta and one gamma chain of the GABA-A receptor subunits or 5 chains of the GABA-A receptor subunits rho1-3 (formally known as GABA-C receptor).

Genes annotated directly (3):
- gabrb1.L (gamma-aminobutyric acid (GABA) A receptor, beta 1 L homeolog): part of, IEA
- gabrb3.S (gamma-aminobutyric acid (GABA) A receptor, beta 3 S homeolog): part of, IEA
- gabrb2.L (gamma-aminobutyric acid type A receptor beta2 subunit L homeolog): part of, IEA

Identifier: GO:1902711
Parent terms: is a GABA receptor complex
